# AGAP2-AS1 (AGAP2 antisense RNA 1)

Organism: Homo sapiens
Source: LncTarD

Positively regulated targets (8):
- ANXA11 (annexin A11): Hepatocellular carcinoma, ceRNA(miR-16-5p), cell proliferation(+);cell metastasis(+);cell migration(+);cell invasion(+);apoptosis process(-);epithelial to mesenchymal transition(+); PMID 31088485
- MMP2 (matrix metallopeptidase 2): Papillary thyroid carcinoma, ceRNA(miR-424-5p), cell migration(+);cell invasion(+); PMID 32960785
- MYD88 (MYD88 innate immune signal transduction adaptor): Breast cancer, histone modification, chemoresistance(+); PMID 30157918
- HDGF (heparin binding growth factor): Malignant glioma, ceRNA(miR-15a/b-5p), cell proliferation(+);WNT/beta-catenin signaling pathway(+); PMID 30684575
- NOTCH2 (notch receptor 2): Lung cancer, ceRNA(miR-296), radioresistance(+); PMID 33972506
- CFL1 (cofilin 1): Colorectal cancer, ceRNA(miR-182-5p), cell proliferation(+);cell migration(+);cell invasion(+);apoptosis process(-);tumorigenesis(+);cell metastasis(-); PMID 34838479
- AKT3 (AKT serine/threonine kinase 3): Psoriasis, ceRNA(miR-424-5p), cell proliferation(+);AKT/mTOR signaling pathway; PMID 34930676
- CPT1: Breast cancer, ceRNA(miR-15a-5p), cell stemness(+);chemoresistance(+); PMID 33273726

Negatively regulated targets (8):
- ANKRD1 (ankyrin repeat domain 1): Pancreatic cancer, epigenetic regulation, cell proliferation(+);cell migration(+); PMID 30814490
- ANGPTL4 (angiopoietin like 4): Pancreatic cancer, epigenetic regulation, cell proliferation(+);cell migration(+); PMID 30814490
- LATS2 (large tumor suppressor kinase 2): Non-small cell lung cancer, histone modification, cell growth(+); PMID 27195672
- KLF2 (KLF transcription factor 2): Non-small cell lung cancer, histone modification, cell growth(+); PMID 27195672
- MEG3 (maternally expressed 3): Ovarian cancer, cell proliferation(+); PMID 31233485
- CDKN1A (cyclin dependent kinase inhibitor 1A): Gastric cancer, histone modification, cell proliferation(+);cell invasion(+); PMID 28209205
- CDH1 (cadherin 1): Gastric cancer, histone modification, cell proliferation(+);cell invasion(+); PMID 28209205
- JDP2 (Jun dimerization protein 2): Pre-eclampsia, ceRNA(miR-574), cancer progression(+);cell growth(-);apoptosis process(-);cell invasion(-); PMID 32150333

Targets, other relation (3):
- ELAVL1 (ELAV like RNA binding protein 1): Breast cancer, interact with protein, cell stemness(+);chemoresistance(+); PMID 33273726
- EZH2 (enhancer of zeste 2 polycomb repressive complex 2 subunit): Non-small cell lung cancer, interact with protein, cell growth(+); Gastric cancer, interact with protein, cell proliferation(+);cell invasion(+); PMID 27195672, 28209205
- KDM1A (lysine demethylase 1A): Non-small cell lung cancer, interact with protein, cell growth(+); Gastric cancer, interact with protein, cell proliferation(+);cell invasion(+); PMID 27195672, 28209205
